# esophageal atresia

Organism: Danio rerio
Source: Alliance of Genome Resources disease annotations
Evidence codes: IEA electronic annotation

Congenital abnormality characterized by the lack of full development of the ESOPHAGUS that commonly occurs with TRACHEOESOPHAGEAL FISTULA. Symptoms include excessive SALIVATION; GAGGING; CYANOSIS; and DYSPNEA.

Associated genes (3):
- eftud2 (elongation factor Tu GTP binding domain containing 2): implicated via orthology, IEA based on EFTUD2 (Hsa)
- gstm.2 (glutathione S-transferase mu tandem duplicate 2): implicated via orthology, IEA based on GSTM1 (Hsa)
- gstm.1 (glutathione S-transferase mu, tandem duplicate 1): implicated via orthology, IEA based on GSTM1 (Hsa)

Further genes annotated to more specific terms (9):
gli2b, hnf1ba, sox2, shha, gli2a, hnf1bb, nog3, shhb, nog1

Identifier: DOID:10485
Synonyms: congenital atresia of esophagus; congenital imperforate esophagus; Esophageal Atresias; imperforate esophagus; oesophageal atresia
Parent terms: is a esophageal disease; is a Digestive System Abnormalities
Child terms with annotated genes: esophageal atresia/tracheoesophageal fistula (8); syndromic microphthalmia 3 (1)
